GO term: mucilage pectin biosynthetic process
Species: Arabidopsis thaliana
Database: Gene Ontology annotations
Description: The chemical reactions and pathways resulting in the formation of the pectin component of mucilage.
Identifier: GO:0048358
Synonyms: mucilage pectin anabolism; mucilage pectin biosynthesis; mucilage pectin formation; mucilage pectin synthesis
Parent terms: is a pectin biosynthetic process; is a mucilage pectin metabolic process; part of mucilage biosynthetic process
Aspect: biological process
Evidence codes: IBA biological aspect of ancestor; IDA direct assay; IGI genetic interaction; IMP mutant phenotype

Genes annotated directly (11):
- AT1G28240 (strawberry notch protein (DUF616)): acts upstream of or within, IMP PMID:30228108
- AT1G76880 (Duplicated homeodomain-like superfamily protein): involved in, IDA PMID:35038740
- AT2G47670 (Plant invertase/pectin methylesterase inhibitor superfamily protein): involved in, IMP PMID:36432874; IBA
- AT3G62820 (Plant invertase/pectin methylesterase inhibitor superfamily protein): involved in, IBA
- AT4G28370 (RING/U-box superfamily protein): involved in, IMP PMID:36432874
- AT5G49180 (Plant invertase/pectin methylesterase inhibitor superfamily): acts upstream of or within, IMP PMID:26895630
- GAUT10 (galacturonosyltransferase 10): acts upstream of or within, IMP PMID:30228108 | involved in, IBA
- GAUT11 (galacturonosyltransferase 11): acts upstream of or within, IMP PMID:30228108 | involved in, IBA
- GAUT14 (galacturonosyltransferase 14): acts upstream of or within, IMP PMID:30228108
- IRX14 (Nucleotide-diphospho-sugar transferases superfamily protein): acts upstream of or within, IGI with AT1G28240 PMID:30228108 | involved in, IMP PMID:30228108
- LUH (LEUNIG-like protein): acts upstream of or within, IMP PMID:21402796
